Organism: Homo sapiens
Source: DisGeNET, all sources
Class: Mental Process

Score 0.3 or more (1):
TRPV4

Score 0.1 to 0.3 (146):
ACOX1 ADAR ALPL AMT FAS AQP2 ARG1 ASAH1 ASL ASS1 ATP5F1A AVP AVPR2 BMPR1A C4A CACNA1A SLC25A20 CCR1 CPOX CPS1 CYP27B1 DDC DNMT1 CLN8 FBP1
FOXG1 MTOR GCDH GCH1 GCSH GLDC GNAS GRIA4 GRN MSH6 GYS2 HTT HLA-B HLA-DQB1 HLCS HSPG2 IL10 IL12A ITPA KRAS EPCAM MAPT MECP2 MEFV MLH1
MSH2 MT-ATP6 NDP NDUFS1 NTRK1 OTC PAH PIK3CA PMS1 PMS2 PPT1 PRF1 PRNP PSEN1 PTS QDPR RPS20 SDHA SDHB SDHD ST3GAL3 SLC1A2 SLC1A4 SLC2A1 SLC6A3
SLC16A2 SLC25A1 SMARCB1 STAT4 ABCC8 TCN2 TGFBR2 TH TK2 TLR4 TP53 TYROBP VCP VDR KLRC4 CDK13 STX16 SUCLA2 SYNGAP1 ST3GAL5 SQSTM1 PIGQ AIFM1 SLC25A13 RNASEH2A
CPLX1 CLP1 TREX1 FAN1 COG4 SAMHD1 CHMP2B PHGDH HIBCH MLH3 NDUFAF4 NSDHL SEPSECS GLRX5 ERAP1 TREM2 TMEM106B VPS53 SLC39A4 NAXD JPH3 TBC1D24 SLC25A19 FIGNL1 IFIH1
SEMA4A TMEM237 GNPTAB RNASEH2B EHMT1 UBA5 PANK2 SLC19A3 RNASEH2C PRRT2 NACC1 SLC46A1 CYP2R1 IL23R IBA57 C9orf72 UBAC2 NHLRC2 SDHAF1 NPHP3-ACAD11 IL12A-AS1

Disease: Irritation - emotion
UMLS: C2700617
